diphosphate metabolic process
Gallus gallus, Gene Ontology annotations

The chemical reactions and pathways involving diphosphate, the anion or salt of diphosphoric acid.

Identifier: GO:0071344
Synonyms: pyrophosphate metabolism
Parent terms: is a phosphorus metabolic process; is a oxoacid metabolic process
Aspect: biological process
Evidence codes: IEA electronic annotation

Genes annotated directly (2):
- ANKH (ANKH inorganic pyrophosphate transport regulator): involved in, IEA
- PPA2 (inorganic pyrophosphatase 2): involved in, IEA
